Set: Neuropathy
Species: Homo sapiens
Database: Harmonizome dataset ClinVar Gene-Phenotype Associations 2025
Description: A nervous system disease that is located in the nervous system. (Experimental Factor Ontology, EFO_0004149)
Set type: phenotype
Association: gene-phenotype associations by crowd-sourced curation
Measurement: genetic association by literature curation

Genes (14):
ATL3, BCL11B, CNTNAP1, GDAP1, KIF1A, MFN2, MPZ, PDXK, RETREG1, SCN9A, SLC25A46, SPTLC1, SPTLC2, WNK1
